Organism: Homo sapiens
Source: Harmonizome dataset GWASdb SNP-Phenotype Associations
Set type: phenotype
Association: gene-phenotype associations by manual GWAS curation
Measurement: genetic association by data aggregation from genome-wide association and other genetic association studies

Genes (430):
HLA-DRA IL23R STAT4 TSBP1 LPP ATG16L1 NOTCH4 TNXB BLTP1 OTUD3 ATXN2 ITGAM HLA-DPA1 ERBB3 BAG6 TAP2 MCCD1 CARINH HLA-F-AS1 EHMT2 CLEC16A HLA-DMB C2 NAA25 CD58
NKX2-3 ETS1 CTSH HLA-DQA2 HLA-DQB2 IL13 HLA-DRB4 EVI5 TAGAP ZGPAT CFB TNFRSF1A TRAF1 TNFSF14 AHI1 TNPO3 LACC1 BTNL2 PUS10 TNIP1 HLA-DQA1 TNFAIP3 GSDMB CEP43 MST1
MMEL1 BACH2 GLIS3 ANKRD55 CD86 SIRPG IL2RA HLA-DMA CCR6 CD69 IFIH1 PRKD2 CYP24A1 METTL1 CDSN PSORS1C1 POU5F1 CTLA4 STAT3 SP140 CBLB PTPN2 TNFSF15 TCF19 KIF1B
SLC30A7 BANK1 RNF5 BRD2 NCOA5 SPRED2 PPT2 CDKAL1 ZMIZ1 STAT2 LOC100506459 ITLN1 JAZF1 ATXN2L HORMAD2 AGAP2 INAVA SBNO2 DHX16 ICOSLG AGER MALT1 CD247 TIMMDC1 IGF2
CD6 PHRF1 ZNF767P DKKL1 MAPK1 SKAP2 ICOS RNASEL HLA-DPB1 PXK PLEK PVT1 ARHGAP31 CD40 MPV17L2 SPATA2 CD226 MERTK CLECL1 C6orf15 ADAD1 SLC15A2 UBASH3A CIMAP1B BATF
IL7R CTNNA3 ZFP90 LOC100506047 MLANA SLC44A4 IL17REL MACIR FAM107A HLA-F RPS6KB1 KCNMA1 SOX5 ZBTB46 MANBA PRRC2A HSPA1L WHR1 EPS15L1 MGAT5 SKIC2 HCG22 PRKRA HACE1 SPEF2
LOC100294145 NELFE SAE1 PDZRN4 AK5 SUMF1 MSH5 MPHOSPH9 TMEM39A SNHG28 MYNN CLSTN2 SYK PVR VAV2 ZNF433 GRB10 KIF21B ARHGEF10 GPC5 TRIM31 KANK1 MUCL3 NDFIP1 LINC01551
ASAP1 LEKR1 CSMD1 DNAJB11 RAPGEF5 RREB1 RPL5 FCRL3 RELN NRXN1 MOG NLRP11 PLCL2 EGFL6 C1GALT1 ALPK2 TRIM2 CHST12 CARMIL1 SLC24A3 TIAM1 TOGARAM2 PCSK5 TLL1 TRAPPC9
YWHAG AXDND1 MET OPCML TG KPNB1 LOC100506023 NCKAP5 IL12A GPR75-ASB3 DENND1A VTI1A POPDC3 SAMD12 POU2F3 FHIT RBFOX1 DDX39B HSDL1 IMMP2L ETV6 CDH18 PCDH7 DYSF DIPK1A
ELMO1 ERBB4 PHACTR2 HS6ST3 TRIM10 HDAC9 SDCBP2 NXN ROBO2 TBC1D4 CLDN14 RNF213 PARD3B TNKS SMAD3 EFNA5 APBB1IP MCTP2 CNDP2 RSPO2 GRM7 DGKQ DPPA2 PKIA HEMK1
RBMS3 CCHCR1 MAML3 GATC CYFIP1 NKAIN2 ALDH1A2 EVA1A HSD17B2 CD300A ZNF423 NSD1 CASK COL27A1 SLIT3 NPHS2 ERG TGFBR3 LRRC4C PSORS1C2 ANKRD26P3 GRIK1 NRG1 GALNT17 CTNND2
STX8 E2F5 MAGEB10 TNP2 ST6GALNAC3 LOC388210 CACNA2D1 CPVL MUC22 PTCHD1-AS CPE KSR2 ARHGEF12 CADM2 MUC21 SYN3 ZBTB20 CRACD CPNE4 AACS RIN2 BABAM2 ARHGEF3 TRIM26 ASB3
APOM DNAAF4 A2ML1 PLXNA2 CNTN6 OSBP2 IL6 NCF4 EPHA6 SFSWAP LOC158435 RPS6KA1 ARHGAP17 PPP3CA ZFP69 IL7 RAB3B HNRNPLL RRP1B ALK ARMC9 GFI1 KDM4C AGBL1 TSPAN16
IRAK2 GRIK4 GIMAP1-GIMAP5 DSCAML1 NOL10 TENM4 CENPM AGPAT1 CHODL NPAS3 C1QB SUSD3 DOCK2 SORBS2 CADPS2 FBXO32 USP8 HPGDS DNM3 LRRK1 UNC5B PTGER3 CTNNA2 ICAM3 PDZD2
CDH11 TTYH2 IL12RB2 HAPLN1 COL25A1 PAK5 TAFA1 MXD1 HDGFL3 DIAPH1 CYB5B LOC440600 KLRB1 DSCAM STK39 NRCAM RTP3 LRRC2 CYP2C8 LINGO2 UMOD HK2 SPMIP2 PDE4D DOK6
ACSF3 CNST GYPC PLPPR1 CALHM4 FA2H DLGAP1 RXFP2 PPARD MSRA CHL1 SGCG C12orf42 ADCY8 CDH13 LINC00540 TESK2 ADAMTS16 CALCA PACRG PTPRT FLJ32955 BMPER ABI3BP RWDD1
RSPH4A PNPLA6 RBFOX2 FOXP1 TLN2 DNER RHOG TSPAN15 MEGF11 CMTM8 HTR7 GSTM1 SGCD CREB5 RRBP1 LRBA KPNA5 TCF7L1 CDCP1 HNF1B ROR1 GOLM1 SMG6 PRKCB BNC2
KCNAB2 PLCE1 KAT2B RAI14 LTF

Set: abnormality of limb bone
Link: http://jjwanglab.org/gwasdb/gwasdb2/gwasdb2/go_trait/HP:0040068
